Phenotype: resistance to chemicals: increased (transplatin)
Species: Saccharomyces cerevisiae S288C
Database: Saccharomyces Genome Database phenotype annotations
Parent terms: is a resistance to chemicals: increased

Genes whose perturbation gives this phenotype (1):
- RAD2 (ssDNA endodeoxyribonuclease RAD2): null, classical genetics PMID:2692851
